# Regulatory T Cell (id:538)

Organism: Homo sapiens
Source: Enrichr library HuBMAP ASCT plus B augmented w RNAseq Coexpression
Set type: marker genes of a cell type
Resource: https://hubmapconsortium.github.io/ccf-asct-reporter/

Genes (105):
CD2, CD247, CD3D, CD3E, CD3G, CD40LG, CD5, CD6, CTLA4, FANK1, FASLG, FOXP3, GPR171, GZMA, GZMB, GZMK, GZMM, ICOS, ITK, KLRB1, RTKN2, SH2D1A, SIRPG, TIGIT, TNFRSF4,
TRAT1, TRAV1-1, TRAV1-2, TRAV10, TRAV12-1, TRAV12-2, TRAV12-3, TRAV13-1, TRAV13-2, TRAV14DV4, TRAV16, TRAV17, TRAV19, TRAV2, TRAV20, TRAV21, TRAV22, TRAV23DV6, TRAV24, TRAV25, TRAV26-1, TRAV26-2, TRAV27, TRAV29DV5, TRAV3,
TRAV34, TRAV35, TRAV36DV7, TRAV38-1, TRAV38-2DV8, TRAV39, TRAV4, TRAV41, TRAV5, TRAV6, TRAV8-1, TRAV8-2, TRAV8-3, TRAV8-4, TRAV8-6, TRAV9-2, TRBC1, TRBV10-2, TRBV10-3, TRBV11-1, TRBV11-3, TRBV12-3, TRBV14, TRBV15, TRBV18,
TRBV19, TRBV2, TRBV20-1, TRBV21-1, TRBV23-1, TRBV24-1, TRBV27, TRBV29-1, TRBV3-1, TRBV30, TRBV4-1, TRBV4-2, TRBV5-1, TRBV5-4, TRBV5-5, TRBV5-6, TRBV6-1, TRBV6-2, TRBV6-5, TRBV6-6, TRBV7-2, TRBV7-3, TRBV7-6, TRBV7-8, TRBV7-9,
TRBV9, TRDV1, TRGV10, UBASH3A, ZAP70
